Gene list: MP_ABNORMAL_STOMACH_EPITHELIUM_MORPHOLOGY
Species: Mus musculus
Database: MSigDB 2026.2.Mm, Mammalian Phenotype Ontology
Description: any structural anomaly of the epithelial layer of the stomach
Exact source: MP:0000471

Members (36):
Smad4, Gdf11, Kitl, Sharpin, Sec23b, Agr2, Spdef, Shh, Slc9a2, Thbs1, Car2, Atp2a2, Trp63, Wipf1, Slc4a2, Erbb3, Krt4, Kcne2, Grhl3, A4gnt, Cntn1, Car9, Runx3, Ocln, Nfkb2,
Slc26a9, Slc9a4, Slc9a1, Bhlha15, Hnf1a, Foxl1, Keap1, Ttc7, Hhip, Pgc, Vsig1
